Organism: Homo sapiens
Source: Probes & Drugs

Targets (4):
- NPC1 (NPC intracellular cholesterol transporter 1): biochemical pActivity 5.75
- RORC (RAR related orphan receptor C): biochemical pActivity 4.72
- ATM (ATM serine/threonine kinase): biochemical pActivity 5.45
- RAB9A (RAB9A, member RAS oncogene family): biochemical pActivity 5.55

Compound: WAY-630259
